# MASTL Facilitates Mitotic Progression

Organism: Homo sapiens
Source: Harmonizome dataset Reactome Pathways 2024
Set type: pathway
Association: protein-pathway associations from curated pathways
Measurement: association by literature curation

Genes (10):
CDK1, MASTL, ENSA, ARPP19, PPP2R1A, PPP2CA, PPP2R2D, PPP2R1B, PPP2CB, CCNB1

Link: https://reactome.org/PathwayBrowser/#/R-HSA-2465910
